Term: epithelial and subepithelial dystrophy
Species: Homo sapiens
Database: DISEASES (Jensen lab), knowledge channel; confidence from 1 to 5
Description: A corneal dystrophy that primarily affects the corneal epithelium and its basement membrane.
Identifier: DOID:0060440
Parent terms: is a corneal dystrophy
Child terms with annotated genes: gelatinous drop-like corneal dystrophy (3); Meesmann corneal dystrophy (2)

Genes annotated directly (5):
- CLU (clusterin): confidence 4, AmyCo
- LTF (lactotransferrin): confidence 4, AmyCo
- KRT3 (keratin 3): confidence 5, MedlinePlus
- APOE (apolipoprotein E): confidence 4, AmyCo
- KRT12 (keratin 12): confidence 5, MedlinePlus
